Organism: Homo sapiens
Source: Enrichr library Rummagene signatures
Set type: gene sets mined from supplementary tables of open-access papers
Resource: https://rummagene.com/

Labelled down (697):
AADAT, ABCB8, ABLIM2, ACP5, ACP6, ADAM32, ADAMTS4, ADAT1, ADGRA1, ADGRE1, ADORA3, ADRM1, AGBL1, AGER, AHCYL1, AIMP2, AKIP1, AKT1S1, ALDH1A3, ALDH3A2, ALDH3B1, ALDH5A1, ALG1, ALG1L2, AMPD2,
ANGEL2, ANK2, ANKRD22, ANKUB1, APBB1, APBB2, AQP6, ARAP1, ARHGAP22, ARHGAP36, ARHGDIA, ARHGEF38, ARL6IP4, ARMCX3, ARPC5L, ASAH2, ASCC1, ASCL5, ASIC4, ASS1, ASZ1, ATF7IP2, ATL2, ATP5MC3, ATP5MK,
ATP6V1E2, ATP6V1G3, ATP7B, ATP8A2, ATXN2L, ATXN3, ATXN7L1, AURKB, AXL, BANF2, BANP, BATF2, BAX, BCL2L13, BCO2, BDKRB2, BEND6, BIRC5, BNC2, BRAF, BRCA1, BST2, BTN2A1, BTN2A2, BTN2A3P,
CA10, CABLES1, CACNA1C, CACNA1D, CACNA2D1, CACNG3, CALCA, CALD1, CAMSAP3, CARNS1, CBR1, CBX3, CBX7, CCDC169, CCDC184, CCL17, CCL5, CCNY, CDC25A, CDC25B, CDC45, CDC6, CDCA2, CDH24, CDIN1,
CDK2, CEACAM1, CEACAM5, CEACAM6, CEACAM7, CELF2, CENPI, CEP55, CES1, CES1P1, CES4A, CFAP44, CGB1, CGB2, CGB3, CGB5, CGB7, CGB8, CHEK1, CHL1, CITED1, CLCN3, CLDND1, CLEC1B, CLEC7A,
CLK3, CLN3, CLSPN, CMPK2, CNGA3, CNOT3, COA8, COASY, COL24A1, COL8A1, COLGALT2, COQ5, COX15, CPA4, CPLX4, CRADD, CRB3, CRELD1, CRNKL1, CRYGB, CTCFL, CYB5D1, CYB5R3, CYFIP1, CYP11B1,
CYP11B2, CYP19A1, CYP3A43, CYP3A5, DACT3, DAG1, DCAKD, DEFB118, DHRS7C, DIABLO, DIAPH3, DLGAP1, DLX6, DMAC2, DNAAF19, DNAH2, DNAJB2, DNAJC12, DNAJC8, DNHD1, DPP6, DSCAM, DST, E2F6, ECEL1,
EEF1B2, EGFL6, EIF2AK2, ELAVL3, ELOVL5, EOMES, EPB41L3, EPHA6, EPSTI1, ERN2, ESM1, ESPNL, EXOC4, FADS1, FAM114A1, FAM13C, FAM151A, FAM204A, FAM81B, FAT2, FCGR3A, FCGR3B, FGFR2, FOXL2, FOXP2,
FPR1, FRG2, FRG2B, FRG2C, FSHR, G6PC2, GAA, GALNT13, GAPDH, GASK1B, GCK, GDPD5, GGT1, GGT2P, GGT3P, GGTLC1, GGTLC2, GGTLC3, GINS1, GJB6, GLRX2, GNG10, GPI, GPR139, GPR150,
GPR84, GPRC5B, GPSM2, GRAMD2B, GRB2, GRB7, GRIA1, GSDME, GSTM2, GSX2, GTPBP2, HCFC1R1, HCST, HDAC6, HDAC9, HDGF, HELLS, HERC6, HFE, HILPDA, HMGA2, HMGN1, HOPX, HOXB3, HOXC11,
HOXC6, HPCAL1, HPGD, HSP90AB1, HSP90AB3P, ICAM4, IFFO2, IFI44, IFI44L, IFITM2, IFITM3, IFNA1, IFNA10, IFNA13, IFNA14, IFNA16, IFNA17, IFNA2, IFNA21, IFNA4, IFNA5, IFNA6, IFNA7, IFNA8, IFT122,
IGF2BP3, IL1RAP, IL31RA, IL5RA, IMPDH1, INSYN1, INTS11, IQCJ, ISG20L2, ITGA6, ITGB4, ITSN2, IYD, IZUMO4, JAM2, JCAD, JHY, KANSL2, KATNB1, KCNH3, KCNMA1, KHDC1, KHDC1L, KIF23, KIF2C,
KITLG, KLF1, KLHL33, KLHL42, KLRC1, KLRC4, KRABD3, KRTAP19-1, KRTAP19-3, KRTAP19-5, KRTAP19-6, L1TD1, LAMTOR5, LARGE1, LBX1, LCMT2, LCN12, LDB2, LDB3, LGALS1, LHB, LIMA1, LIPC, LMNA, LOXL1,
LOXL3, LRATD1, LRRC37A, LRRC37A2, LRRC37A3, LRRC37B, LRRC43, LRRFIP2, LTBP1, LUZP2, LY6D, LY9, MAD1L1, MAGEB1, MAGEB2, MAGEB4, MARVELD3, MAST2, MC1R, MDM2, MEAF6, MEGF9, MGAT1, MICU3, MLLT6,
MME, MMP14, MPP2, MRGPRX2, MRGPRX3, MRO, MROH2B, MRPL10, MRPL24, MRPS7, MT3, MTA3, MX1, MX2, MXRA8, MYH14, MYO3A, MYRFL, NADSYN1, NAT1, NAT2, NAV2, NBN, NCBP2, NCBP2L,
NCR1, NDRG2, NDUFAF3, NEBL, NEIL1, NIP7, NIPAL3, NLRX1, NME5, NOP14, NR1I2, NR1I3, NR4A1, NSDHL, NT5C3A, NVL, OAS1, ODAPH, OLR1, OPALIN, OR10H1, OR10H2, OR10H5, OR2L2, OR2L3,
OR2L5, OR2L8, OR2T12, OR2T33, OR2T8, OR3A1, OR52K1, OR52K2, OR52M1, OR5T1, OR6B1, OR6C1, OR6C3, OR6N2, ORAI2, OSBP2, PABPC1, PABPC3, PADI3, PAF1, PALLD, PARP3, PARPBP, PASK, PAX3,
PAX8, PCDH9, PCDHA10, PCDHGB8P, PCLAF, PCSK6, PCYT1B, PDCD6IP, PDE9A, PDIA2, PDLIM5, PEX11G, PFKP, PGAP3, PHACTR4, PHF6, PITPNM1, PITX2, PKP1, PLA2G12B, PLCB1, PLET1, PLXNB1, PMAIP1, PMEL,
PMS1, PNKD, POC1B, PODXL, POLE2, POLR1E, POLR2I, PORCN, PPARD, PPFIA2, PPP1R9A, PPP2R3A, PPP6R3, PPT2, PRB1, PRB2, PRB3, PRB4, PRC1, PRDM10, PRDM12, PRDM2, PRDM8, PRH1, PRH2,
PRKCD, PRODH, PROX2, PRTN3, PSAT1, PSG1, PSG3, PSG4, PSG6, PSG7, PSG8, PSG9, PSMC2, PSMF1, PTBP1, PTGR2, PTK7, PTPN5, PTPRA, PTPRH, PTPRO, QKI, QRSL1, RAB36, RAD23B,
RAD51AP1, RALYL, RARA, RASAL2, RBBP8, RBP4, RDH8, RGL2, RGN, RGS3, RHBDD1, RHOA, RHOC, RIBC1, RIPK4, RNF128, RNF222, RNF43, RPL15, RPS20, RPS6KA2, RPS6KC1, RPS7, RPUSD1, RRM2,
RRM2B, RSAD2, RTKN2, RUSC2, SAFB, SALL1, SALL4, SATB2, SBSN, SCNN1G, SCP2, SEC13, SEC61B, SEMA4B, SEPTIN8, SERPINB7, SFXN1, SH3D19, SIGLEC10, SIGLEC11, SIGLEC15, SIGLEC16, SIN3B, SIPA1L1, SIRPB1,
SIRPD, SIRPG, SKA3, SLC10A7, SLC11A2, SLC18A1, SLC25A11, SLC25A42, SLC30A3, SLC34A3, SLC35G2, SLC37A1, SLC38A11, SLC39A13, SLC4A11, SLC4A2, SLC5A1, SLC6A1, SLC6A12, SLC7A9, SLCO1B1, SLCO1B3, SLCO1B7, SLFNL1, SMOX,
SNAPC2, SNTB2, SPATA13, SPATA20, SPATA22, SPATA2L, SPATA6L, SPTBN2, ST3GAL4, STARD7, STAT1, STING1, STRA6, STRIP2, STT3A, STUB1, SUCLG1, SULT1C2, SYN2, SYTL5, TACC2, TAF6, TATDN3, TBC1D14, TBC1D16,
TBL1X, TBL1Y, TBX21, TBX5, TCF19, TDP2, TEAD1, TEDC1, TEX46, TEX47, TEX55, TG, TGIF1, THBS4, THOC6, THPO, THRA, TICRR, TIGIT, TJAP1, TK1, TLNRD1, TM7SF2, TMEM106A, TMEM14B,
TMEM14C, TMEM14DP, TMEM14EP, TMEM150C, TMEM171, TMEM215, TMEM230, TMEM235, TMEM255A, TMEM45A, TMEM87A, TMEM94, TMEM9B, TMIGD3, TMPRSS11F, TMPRSS4, TMPRSS6, TMTC1, TNFSF9, TNXA, TNXB, TOMM40, TPD52, TPO, TRAF3IP3,
TRIM15, TRIM35, TRIM50, TRIM55, TRMU, TSEN2, TSKU, TSPAN17, TTC23, TTC24, TUBGCP6, TXNDC2, TYRP1, UBE2V2, UMODL1, USP29, USP46, VAMP1, VARS1, VEZF1, VIL1, VKORC1, WASF3, WDR19, WDR86,
WDR88, WFDC10A, WFDC10B, WNK4, XAF1, YBEY, YES1, ZBTB4, ZBTB7C, ZFAND5, ZIC2, ZNF2, ZNF644, ZNF689, ZNF804B, ZNF879, ZSCAN5A, ZSCAN5B, ZSCAN5C, ZSCAN5DP, ZWILCH, ZWINT

Gene set: PMC9451570-wjon-13-205-s004.xlsx-down NPE Vs NPC-GeneSymbol
Study: PMC9451570
